# BHY

Organism: Homo sapiens
Source: Harmonizome dataset Sanger Dependency Map Cancer Cell Line Proteomics
Set type: cell line
Association: gene-cell line associations by differential expression of genes across cell lines
Measurement: protein expression by mass spectrometry

cell line derived from Head and Neck Carcinoma Tumour (Cell Model Passports, SIDM00986)

Higher abundance (100):
ABT1, NOL6, RRP7A, JUNB, ITGA6, WIZ, NOP9, NUP133, SP100, EHMT1, DDX27, AKAP8, NUP98, GAR1, ZNF296, RBMXL1, NEO1, ZNF326, TBL3, RRP8, DBT, RAB11B, AKAP6, ATP1A3, C20orf204,
RBM14, CDC5L, REXO4, RSF1, KRR1, PACSIN3, TCF20, KLC2, RBM12B, GIT2, TFAP2A, LMNB2, FGFBP1, PKP3, NUP37, RALY, REEP4, ALDH1L1, HNF1A, MAVS, TCOF1, DIDO1, CSNK1A1, ILF3, ENAH,
NUMA1, NUP43, POLR3E, CDH3, EHMT2, DHCR7, RANBP9, WDR12, NUP155, SEH1L, DDX50, ZFR, NUP93, BRIX1, SLTM, COL17A1, VAMP5, BOP1, HRAS, CC2D1B, PEX3, DDX21, SIRAL1, EBNA1BP2, HNRNPH3,
LRRC8A, SLC30A7, PLRG1, NAT10, ZC3H14, CLIP2, SMARCA5, PTPN1, TOP1, ANKHD1, RBM19, RNF213, DHX15, HNRNPUL2, NYAP1, MGME1, SLC1A3, NECAP1, F3, MYO3B, MYO1B, NUP107, RCC1, SPATA20, LYAR

Lower abundance (98):
- RTF1 (RTF1 homolog, Paf1/RNA polymerase II complex component)
- EXOC6B (exocyst complex component 6B)
- CHD8 (chromodomain helicase DNA binding protein 8)
- SREK1 (splicing regulatory glutamic acid and lysine rich protein 1)
- H1-1 (H1.1 linker histone, cluster member)
- HSPA13 (heat shock protein family A (Hsp70) member 13)
- PPME1 (protein phosphatase methylesterase 1)
- PFDN5 (prefoldin subunit 5)
- SOD1 (superoxide dismutase 1)
- NNT (nicotinamide nucleotide transhydrogenase)
- IPO9 (importin 9)
- FAR1 (fatty acyl-CoA reductase 1)
- SLBP (stem-loop histone mRNA binding protein)
- TUSC2 (tumor suppressor 2, mitochondrial calcium regulator)
- CPSF6 (cleavage and polyadenylation specific factor 6)
- KEAP1 (kelch like ECH associated protein 1)
- NUBP2 (NUBP iron-sulfur cluster assembly factor 2, cytosolic)
- TSN (translin)
- TSNAX (translin associated factor X)
- ITGB5 (integrin subunit beta 5)
- FOXK2 (forkhead box K2)
- COPS3 (COP9 signalosome subunit 3)
- STK36 (serine/threonine kinase 36)
- SNX17 (sorting nexin 17)
- SDHAF3 (succinate dehydrogenase complex assembly factor 3)
- KHSRP (KH-type splicing regulatory protein)
- NT5C2 (5'-nucleotidase, cytosolic II)
- AP1G2 (adaptor related protein complex 1 subunit gamma 2)
- MEMO1 (mediator of cell motility 1)
- SNX5 (sorting nexin 5)
- NRBP1 (nuclear receptor binding protein 1)
- CDC123 (cell division cycle 123)
- SAP30BP (SAP30 binding protein)
- CRLF3 (cytokine receptor like factor 3)
- RTCB (RNA 2',3'-cyclic phosphate and 5'-OH ligase)
- TFB2M (transcription factor B2, mitochondrial)
- SRSF11 (serine and arginine rich splicing factor 11)
- PRRC1 (proline rich coiled-coil 1)
- DNAJC2 (DnaJ heat shock protein family (Hsp40) member C2)
- NAE1 (NEDD8 activating enzyme E1 subunit 1)
- FNBP1 (formin binding protein 1)
- CIAO1 (cytosolic iron-sulfur assembly component 1)
- HCLS1 (hematopoietic cell-specific Lyn substrate 1)
- CASP6 (caspase 6)
- SNRNP70 (small nuclear ribonucleoprotein U1 subunit 70)
- POLD3 (DNA polymerase delta 3, accessory subunit)
- MED8 (mediator complex subunit 8)
- PRRC2A (proline rich coiled-coil 2A)
- CCAR1 (cell division cycle and apoptosis regulator 1)
- SAE1 (SUMO1 activating enzyme subunit 1)
- BRD4 (bromodomain containing 4)
- UBE3A (ubiquitin protein ligase E3A)
- ATP11C (ATPase phospholipid transporting 11C (ATP11C blood group))
- CHURC1 (churchill domain containing 1)
- LOC102723922
- SHTN1 (shootin 1)
- TCF25 (TCF25 ribosome quality control complex subunit)
- BOLA3 (bolA family member 3)
- AAK1 (AP2 associated kinase 1)
- SRRM1 (serine and arginine repetitive matrix 1)
- TSLIG3A (tRNA splicing ligase complex subunit 3A)
- SUGP1 (SURP and G-patch domain containing 1)
- SNRPE (small nuclear ribonucleoprotein polypeptide E)
- DPP3 (dipeptidyl peptidase 3)
- DRG2 (developmentally regulated GTP binding protein 2)
- STRIP1 (striatin interacting protein 1)
- NOMO1 (NODAL modulator 1)
- CDC26 (cell division cycle 26)
- TSPAN1 (tetraspanin 1)
- LARP7 (La ribonucleoprotein 7, transcriptional regulator)
- HGH1 (HGH1 cochaperone)
- CAMK2G (calcium/calmodulin dependent protein kinase II gamma)
- KNSTRN (kinetochore localized astrin (SPAG5) binding protein)
- CD300E (CD300e molecule)
- COG4 (component of oligomeric golgi complex 4)
- KIF11 (kinesin family member 11)
- ACAA2 (acetyl-CoA acyltransferase 2)
- SMAD4 (SMAD family member 4)
- LRRK1 (leucine rich repeat kinase 1)
- GIGYF2 (GRB10 interacting GYF protein 2)
- SEC23IP (SEC23 interacting protein)
- EIF3C (eukaryotic translation initiation factor 3 subunit C)
- PRPSAP2 (phosphoribosyl pyrophosphate synthetase associated protein 2)
- PTPRC (protein tyrosine phosphatase receptor type C)
- KCTD1 (potassium channel tetramerization domain containing 1)
- PPIL4 (peptidylprolyl isomerase like 4)
- ACACA (acetyl-CoA carboxylase alpha)
- DNAJC8 (DnaJ heat shock protein family (Hsp40) member C8)
- USP10 (ubiquitin specific peptidase 10)
- ATP6V1H (ATPase H+ transporting V1 subunit H)
- RNA5SP229 (RNA, 5S ribosomal pseudogene 229)
- PET100 (PET100 cytochrome c oxidase chaperone)
- DYNLT1 (dynein light chain Tctex-type 1)
- DENND4C (DENN domain containing 4C)
- PPP1R8 (protein phosphatase 1 regulatory subunit 8)
- SNRPA (small nuclear ribonucleoprotein polypeptide A)
- SSB (small RNA binding exonuclease protection factor La)
- COPS2 (COP9 signalosome subunit 2)

Link: https://cellmodelpassports.sanger.ac.uk/passports/SIDM00986
